Organism: Arabidopsis thaliana
Source: Gene Ontology annotations
Aspect: biological process
Evidence codes: IDA direct assay; IEA electronic annotation; IMP mutant phenotype

Genes annotated directly (12):
- AT3G01490 (Protein kinase superfamily protein): involved in, IMP PMID:29101334; IEA
- AT3G22750 (Protein kinase superfamily protein): involved in, IEA
- AT4G14780 (Protein kinase superfamily protein): involved in, IEA
- AT4G22790 (MATE efflux family protein): acts upstream of or within, IMP PMID:25599916
- AT5G50000 (Protein kinase superfamily protein): involved in, IMP PMID:29101334; IEA
- ATMRK1 (Protein kinase superfamily protein): involved in, IEA
- GHR1 (Leucine-rich receptor-like protein kinase family protein): involved in, IMP PMID:30361234
- HT1 (Protein kinase superfamily protein): involved in, IMP PMID:16518390; IDA PMID:26192339; IMP PMID:27694184; IMP PMID:27923039; 1 more
- iqd21 (IQ-domain 21): involved in, IMP PMID:16651523
- MPK12 (mitogen-activated protein kinase 12): involved in, IMP PMID:27694184; IMP PMID:27923039
- MPK4 (MAP kinase 4): involved in, IMP PMID:27694184; IMP PMID:27923039
- OST1 (Protein kinase superfamily protein): involved in, IMP PMID:30361234

GO term: cellular response to carbon dioxide
Any process that results in a change in state or activity of a cell (in terms of movement, secretion, enzyme production, gene expression, etc.) as a result of a carbon dioxide (CO2) stimulus.
Identifier: GO:0071244
Parent terms: is a response to carbon dioxide; is a cellular response to oxygen-containing compound
